Organism: Homo sapiens
Source: Harmonizome dataset GeneRIF Biological Term Annotations
Set type: biological term
Association: gene-biological term associations from literature-supported statements describing functions of genes
Measurement: association by literature curation

Genes (48):
- MIR24-2 (microRNA 24-2)
- TAB3 (TGF-beta activated kinase 1 (MAP3K7) binding protein 3)
- GRB2 (growth factor receptor bound protein 2)
- ETFBKMT (electron transfer flavoprotein subunit beta lysine methyltransferase)
- ANXA2 (annexin A2)
- NOX4 (NADPH oxidase 4)
- SLCO1B1 (solute carrier organic anion transporter family member 1B1)
- CAPN7 (calpain 7)
- DICER1 (dicer 1, ribonuclease III)
- MAVS (mitochondrial antiviral signaling protein)
- PLAC8 (placenta associated 8)
- SLCO1B3 (solute carrier organic anion transporter family member 1B3)
- KLHL2 (kelch like family member 2)
- ITGA5 (integrin subunit alpha 5)
- ITGB1 (integrin subunit beta 1)
- NFKB1 (nuclear factor kappa B subunit 1)
- MIR27A (microRNA 27a)
- TBKBP1 (TBK1 binding protein 1)
- TLR4 (toll like receptor 4)
- PTGS2 (prostaglandin-endoperoxide synthase 2)
- DVL3 (dishevelled segment polarity protein 3)
- PDPN (podoplanin)
- CLCN3 (Cl-/H+ antiporter 3)
- ITGAM (integrin subunit alpha M)
- GPAT3 (glycerol-3-phosphate acyltransferase 3)
- GNAO1 (G protein subunit alpha o1)
- FN1 (fibronectin 1)
- MYD88 (MYD88 innate immune signal transduction adaptor)
- MIR23A (microRNA 23a)
- MAPK3 (mitogen-activated protein kinase 3)
- KCNMB2 (potassium calcium-activated channel subfamily M regulatory beta subunit 2)
- MAPK1 (mitogen-activated protein kinase 1)
- SPN (sialophorin)
- TBK1 (TANK binding kinase 1)
- ACTA1 (actin alpha 1, skeletal muscle)
- SPRY2 (sprouty RTK signaling antagonist 2)
- PDCD2L (programmed cell death 2 like)
- SIRT1 (sirtuin 1)
- WNT3A (Wnt family member 3A)
- EGR1 (early growth response 1)
- ESR1 (estrogen receptor 1)
- KCNMA1 (potassium calcium-activated channel subfamily M alpha 1)
- RAB5A (RAB5A, member RAS oncogene family)
- GSDME (gasdermin E)
- CUL3 (cullin 3)
- TANK (TRAF family member associated NFKB activator)
- IFNB1 (interferon beta 1)
- MC3R (melanocortin 3 receptor)

Gene set: hek293t
